GO term: iron ion transport
Species: Schizosaccharomyces pombe
Database: Gene Ontology annotations
Description: The directed movement of iron (Fe) ions into, out of or within a cell, or between cells, by means of some agent such as a transporter or pore.
Identifier: GO:0006826
Synonyms: iron transport
Parent terms: is a transition metal ion transport
Child terms with annotated genes: iron import into cell (9); iron ion transmembrane transport (10); iron coordination entity transport (8)
Aspect: biological process
Evidence codes: IEA electronic annotation

Genes annotated directly (2):
- frp2 (ferric-chelate reductase Frp2): involved in, IEA
- frp1 (Fe(3+)-chelate reductase Frp1): involved in, IEA

Further genes annotated to more specific terms (13):
abc3, atm1, fet4, fio1, fip1, mmt1, mrs3, pcl1, shu1, SPOM_SPAC4G8.08, str1, str2, str3
